Organism: Homo sapiens
Source: DGIdb

Targets (5):
- IDH1 (isocitrate dehydrogenase (NADP(+)) 1): DTC
- NFE2L2 (NFE2 like bZIP transcription factor 2): DTC
- PAX8 (paired box 8): DTC
- RACGAP1 (Rac GTPase activating protein 1): DTC
- SMAD3 (SMAD family member 3): DTC

Compound: TCMDC-138263
